Relations of Homo sapiens TBC1D26 in curated interaction databases, through Pathway Commons

TBC1D26 interacts with APP (BioGRID) [PMID 21244100]; BYSL (BioGRID) [PMID 32296183]; CARD10 (BioGRID) [PMID 32296183]; HOXB5 (BioGRID) [PMID 32296183]; KRTAP10-9 (BioGRID) [PMID 32296183]; PICK1 (BioGRID) [PMID 32296183]; RNPS1 (BioGRID) [PMID 32296183]; SRRM4 (BioGRID) [PMID 32296183]; TRIM41 (BioGRID) [PMID 32296183]; TSPYL2 (BioGRID) [PMID 32296183]; ZNF587 (BioGRID) [PMID 32296183]; ZNF792 (BioGRID) [PMID 32296183].